# poikiloderma with neutropenia

Organism: Homo sapiens
Source: DISEASES (Jensen lab), knowledge channel; confidence from 1 to 5

A skin disease characterized by poikiloderma, hyperkeratotic nails, generalized hyperkeratosis on palms and soles, neutropenia, short stature, and recurrent pulmonary infections and has material basis in mutation in the C16ORF57 gene on chromosome 16q13.

Genes annotated directly (1):
- USB1 (U6 snRNA biogenesis phosphodiesterase 1): confidence 5, MedlinePlus

Identifier: DOID:0060551
Synonyms: Navajo immune deficient poikiloderma; Navajo poikiloderma; PN; poikiloderma with neutropenia, Clericuzio-type; USB1-related condition
Parent terms: is a autosomal recessive disease; is a neutropenia; is a Skin Abnormalities; is a Genetic Skin Diseases
